# thymine metabolic process

Organism: Escherichia coli K-12
Source: Gene Ontology annotations
Aspect: biological process
Evidence codes: IGI genetic interaction

The chemical reactions and pathways involving thymine, 5-methyluracil, one of the two major pyrimidine bases present (as thymidine) in DNA but not found in RNA other than (as ribothymidine) in transfer RNA, where it is a minor base.

Genes annotated directly (1):
- yjjG (pyrimidine 5'-nucleotidase YjjG): involved in, IGI with thyA PMID:17189366

Further genes annotated to more specific terms (3):
preT rutA preA

Identifier: GO:0019859
Synonyms: thymine metabolism
Parent terms: is a pyrimidine nucleobase metabolic process
Child terms with annotated genes: thymine catabolic process (3)
